Organism: Mus musculus
Source: miEAA, miRWalk GO mature

microRNAs (42):
mmu-miR-124-3p mmu-miR-26a-5p mmu-miR-10a-5p mmu-miR-146a-5p mmu-miR-7b-5p mmu-miR-206-3p mmu-miR-181a-5p mmu-miR-136-5p mmu-mir-10a mmu-mir-483 mmu-mir-137 mmu-miR-195a-5p mmu-miR-340-5p mmu-miR-15a-5p mmu-miR-324-3p mmu-miR-29b-3p mmu-miR-298-5p mmu-miR-24-3p mmu-miR-23b-3p mmu-miR-125b-5p mmu-miR-133a-3p mmu-miR-17-5p mmu-miR-34b-5p mmu-miR-9-5p mmu-miR-1a-3p
mmu-miR-134-5p mmu-miR-758-3p mmu-miR-27b-3p mmu-miR-34a-5p mmu-miR-297a-5p mmu-miR-362-5p mmu-miR-541-5p mmu-miR-425-5p mmu-miR-149-5p mmu-let-7b-5p mmu-miR-363-3p mmu-miR-301b-3p mmu-miR-190a-5p mmu-miR-2861 mmu-miR-30e-5p mmu-miR-351-5p mmu-miR-140-5p

microRNA set: GO0045668 negative regulation of osteoblast differentiation
